cAMP biosynthetic process
Candida albicans SC5314, Gene Ontology annotations

The chemical reactions and pathways resulting in the formation of the nucleotide cAMP (cyclic AMP, adenosine 3',5'-cyclophosphate).

Identifier: GO:0006171
Synonyms: 3',5' cAMP biosynthesis; 3',5' cAMP biosynthetic process; 3',5'-cAMP biosynthesis; 3',5'-cAMP biosynthetic process; adenosine 3',5'-cyclophosphate biosynthesis; adenosine 3',5'-cyclophosphate biosynthetic process
Parent terms: is a purine ribonucleotide biosynthetic process; is a cyclic nucleotide biosynthetic process; is a cAMP metabolic process
Aspect: biological process
Evidence codes: IEA electronic annotation; IMP mutant phenotype

Genes annotated directly (1):
- CYR1 (adenylate cyclase): acts upstream of or within, IMP PMID:21992526; IEA
